Organism: Homo sapiens
Source: miEAA, NPInter mature

microRNAs (83):
- hsa-miR-1-3p
- hsa-miR-1224-3p
- hsa-miR-1237-3p
- hsa-miR-124-3p
- hsa-miR-1248
- hsa-miR-1250-5p
- hsa-miR-1252-5p
- hsa-miR-125a-3p
- hsa-miR-127-3p
- hsa-miR-1272
- hsa-miR-1275
- hsa-miR-1293
- hsa-miR-130a-3p
- hsa-miR-130b-3p
- hsa-miR-138-2-3p
- hsa-miR-143-3p
- hsa-miR-149-3p
- hsa-miR-15b-3p
- hsa-miR-17-3p
- hsa-miR-181a-2-3p
- hsa-miR-1915-3p
- hsa-miR-19a-3p
- hsa-miR-19b-1-5p
- hsa-miR-205-3p
- hsa-miR-206
- hsa-miR-23a-3p
- hsa-miR-23b-3p
- hsa-miR-301a-3p
- hsa-miR-301b-3p
- hsa-miR-302c-3p
- hsa-miR-3126-3p
- hsa-miR-3143
- hsa-miR-3151-5p
- hsa-miR-3170
- hsa-miR-3173-3p
- hsa-miR-3182
- hsa-miR-3184-5p
- hsa-miR-3185
- hsa-miR-3189-3p
- hsa-miR-323b-3p
- hsa-miR-324-3p
- hsa-miR-335-3p
- hsa-miR-425-3p
- hsa-miR-4253
- hsa-miR-4260
- hsa-miR-4270
- hsa-miR-4279
- hsa-miR-4287
- hsa-miR-4295
- hsa-miR-4297
- hsa-miR-4299
- hsa-miR-432-3p
- hsa-miR-4320
- hsa-miR-4327
- hsa-miR-449c-3p
- hsa-miR-454-3p
- hsa-miR-485-3p
- hsa-miR-486-3p
- hsa-miR-489-3p
- hsa-miR-493-3p
- hsa-miR-505-3p
- hsa-miR-511-5p
- hsa-miR-532-3p
- hsa-miR-543
- hsa-miR-548q
- hsa-miR-554
- hsa-miR-578
- hsa-miR-579-3p
- hsa-miR-592
- hsa-miR-597-5p
- hsa-miR-613
- hsa-miR-635
- hsa-miR-637
- hsa-miR-648
- hsa-miR-664a-3p
- hsa-miR-670-3p
- hsa-miR-760
- hsa-miR-765
- hsa-miR-873-5p
- hsa-miR-888-3p
- hsa-miR-890
- hsa-miR-92a-1-5p
- hsa-miR-92a-2-5p

microRNA set: DYNLRB1
